GO term: nucleolar ribonuclease P complex
Species: Danio rerio
Database: Gene Ontology annotations
Description: A ribonuclease P complex located in the nucleolus of a eukaryotic cell, where it catalyzes the 5' endonucleolytic cleavage of precursor tRNAs to yield mature tRNAs. Eukaryotic nucleolar ribonuclease P complexes generally contain a single RNA molecule that is necessary but not sufficient for catalysis, and several protein molecules.
Identifier: GO:0005655
Synonyms: nucleolar RNase P complex
Parent terms: is a multimeric ribonuclease P complex; is a nuclear protein-containing complex; part of nucleolus
Aspect: cellular component
Evidence codes: IBA biological aspect of ancestor; IEA electronic annotation

Genes annotated directly (3):
- rpp38 (ribonuclease P/MRP 38 subunit): part of, IEA
- pop1 (POP1 homolog, ribonuclease P/MRP subunit): part of, IEA
- pop5 (POP5 homolog, ribonuclease P/MRP subunit): part of, IBA
